Set: Ganglioside GM3 (d18:1/25:0)
Species: Homo sapiens
Database: Harmonizome dataset HMDB Metabolites of Enzymes
Link: http://www.hmdb.ca/metabolites/HMDB04852
Set type: metabolite
Association: protein-metabolite associations by manual literature curation
Measurement: association by literature curation

Genes (47):
- PIGU (phosphatidylinositol glycan anchor biosynthesis class U)
- PIGM (phosphatidylinositol glycan anchor biosynthesis class M)
- LBP (lipopolysaccharide binding protein)
- PIGH (phosphatidylinositol glycan anchor biosynthesis class H)
- FHIT (fragile histidine triad diadenosine triphosphatase)
- PLEKHA8 (pleckstrin homology domain containing A8)
- PIGZ (phosphatidylinositol glycan anchor biosynthesis class Z (Gwada blood group))
- GBA2 (glucosylceramidase beta 2)
- GPAA1 (glycosylphosphatidylinositol anchor attachment 1)
- NPC2 (NPC intracellular cholesterol transporter 2)
- GLTPD2 (glycolipid transfer protein domain containing 2)
- CPTP (ceramide-1-phosphate transfer protein)
- ST3GAL5 (ST3 beta-galactoside alpha-2,3-sialyltransferase 5)
- PIGO (phosphatidylinositol glycan anchor biosynthesis class O)
- B4GALNT1 (beta-1,4-N-acetyl-galactosaminyltransferase 1)
- GM2A (ganglioside GM2 activator)
- NEU1 (neuraminidase 1)
- PIGC (phosphatidylinositol glycan anchor biosynthesis class C)
- PIGW (phosphatidylinositol glycan anchor biosynthesis class W)
- PIGQ (phosphatidylinositol glycan anchor biosynthesis class Q)
- PIGF (phosphatidylinositol glycan anchor biosynthesis class F)
- CD1B (CD1b molecule)
- PIGG (phosphatidylinositol glycan anchor biosynthesis class G (EMM blood group))
- B3GNT5 (UDP-GlcNAc:betaGal beta-1,3-N-acetylglucosaminyltransferase 5)
- GLTP (glycolipid transfer protein)
- PIGX (phosphatidylinositol glycan anchor biosynthesis class X)
- PIGN (phosphatidylinositol glycan anchor biosynthesis class N)
- GBGT1 (globoside alpha-1,3-N-acetylgalactosaminyltransferase 1 (FORS blood group))
- PIGV (phosphatidylinositol glycan anchor biosynthesis class V)
- PIGP (phosphatidylinositol glycan anchor biosynthesis class P)
- PIGY (phosphatidylinositol glycan anchor biosynthesis class Y)
- PIGK (phosphatidylinositol glycan anchor biosynthesis class K)
- CD1A (CD1a molecule)
- HEXA (hexosaminidase subunit alpha)
- CD1C (CD1c molecule)
- PLEKHA8P1 (pleckstrin homology domain containing A8 pseudogene 1)
- CD1E (CD1e molecule)
- PIGA (phosphatidylinositol glycan anchor biosynthesis class A)
- NEU4 (neuraminidase 4)
- CD1D (CD1d molecule)
- PIGS (phosphatidylinositol glycan anchor biosynthesis class S)
- PIGL (phosphatidylinositol glycan anchor biosynthesis class L)
- HEXB (hexosaminidase subunit beta)
- PIGB (phosphatidylinositol glycan anchor biosynthesis class B)
- NEU2 (neuraminidase 2)
- B3GALT5 (beta-1,3-galactosyltransferase 5)
- PIGT (phosphatidylinositol glycan anchor biosynthesis class T)
